Organism: Homo sapiens
Source: Harmonizome dataset NURSA Protein Complexes
Set type: protein complex
Association: protein-protein complex associations by identification of protein in complex recovered using IP-MS
Measurement: protein complex by immuno-precipitation followed by mass spectrometry

Genes (94):
ACTG2, AFAP1L1, ALDOA, AMBRA1, ANXA1, ANXA2, ATRX, CCDC144A, CCT2, CCT5, CSTF2, CSTF2T, CSTF3, CUL4A, DDX17, DDX39A, DDX3Y, DDX5, DNAH5, DSP, EEF1A1, EEF1A2, EFCAB5, ENO1, FLNB,
FUBP1, GAPDH, GNGT1, GPI, GTF2I, GTF3C4, GTF3C5, HCFC1, HNRNPA0, HNRNPD, HNRNPK, HSP90AA1, HSP90AB1, HSPA1B, HSPA1L, HSPA2, HSPA4, HSPA5, HSPA6, HSPA8, HSPB1, IMPDH2, KHSRP, LDHA, LMNA,
MAN2A2, MRE11, MSH6, MTA2, NDRG1, NECAP2, NUMA1, PARP1, PCBP1, PCMT1, PGAM2, PLS1, POLR3E, PRDX1, PRPF19, PTBP1, RAD50, RIF1, RPA1, SAR1A, SEPTIN9, SFPQ, SLC9A2, SMAD7, SMC1A,
SMC3, SYNCRIP, TARDBP, TESPA1, TKT, TOP2A, TPI1, TRIM21, TRIM28, TRPC6, TTC1, TUBA3E, TUBB, TUBB2A, TUBB4B, TUBB6, VCP, WLS, XPO4

Gene set: BL1024 (INTS8)
